c-myc (MYC proto-oncogene, bHLH transcription factor)
Homo sapiens, TFLink, small- and large-scale evidence

Targets (2):
- DLK2 (delta like non-canonical Notch ligand 2)
- H2BC26 (H2B clustered histone 26)
